# VSX2 (visual system homeobox 2)

Organism: Homo sapiens
Source: ChEA3, ARCHS4 co-expression library
Content: the 300 genes whose expression follows the factor's most closely across public RNA-seq samples

Co-expressed genes (300):
RORB GNB3 NRL RCVRN AIPL1 NEUROD4 SLC1A7 ABCA4 PDC CDHR1 IMPG1 KCNV2 ROM1 PCBP4 PRPH2 GNAT1 RHO RBP3 RAX GRK1 CRX PDE6H OTX2 LRIT1 RP1
GUCA1A NPVF ILDR2 GUCA1B TULP1 PDE6G SAG OPN1LW ARR3 PDE6A IMPG2 LHX4 RAX2 ANO2 CACNA1F LGR4 UNC119 RPL12P37 USH2A RHBDL3 GNGT1 RXRG CNGB1 RDH12 MAB21L1
RGS8 SAMD7 LRIT2 ABCG4 ANKRD33B RLBP1 GUCY2F DDX17 EGFLAM PDE6B SORCS2 GUCA1C AIMP1P1 MAK CPLX4 ATOH7 ANKRD33 GRM6 CAMSAP1 CPLX3 OPN1MW2 CABP2 CNGA1 AGAP1 PTPN13
CABP5 TRIM67 VSX1 RDH8 CHRNA3 CDH20 GUCY2D TMEM215 PLCH2 TMTC2 NCAM1 EPHA8 RD3 RGS9BP MPP4 RP1L1 RTBDN SLC24A1 EPB41L2 PHB1P14 HCN1 SORCS1 RS1 CRYAA OPN1MW
GPR179 GAPDHP50 EPHB2 MGARP SIX6 CADM3 GNB1 DLG4 GNGT2 CLUL1 FCRL4 ENO2 EML1 CRB1 IGLON5 OR4C50P PAX6 USF2 OR10AB1P PCBP3 PRCD DTX4 ZNF385A CCNG2 ZNF608
CNGA2 RCOR2 GABRR3 ZNF48 OR7G3 SLC6A17 PRDM8 OTOP3 GJA8 DOC2B IGSF9 OR4S2 SCRT2 INA ESRRB SV2B SOX14 POU4F2 DACH1 XKR7 KIF1B FSTL5 FAM169A AFDN SLCO3A1
ATP1A3 KCNB1 CELF3 GTF2IP4 MYT1 SRRM4 STON1 FAM27E3 CHD5 KCNJ18 PROM1 MTCO1P52 OR7G15P RIMS2 SEPTIN3 DENND11 FOXN4 GAPDHP34 SPTBN5 CASZ1 CORO2B ZNF704 FRMPD1 DRD4 CDC42EP4
TLCD3B CDH23 CADPS DPYSL4 H2BP6 MAP6 STK35 KATNIP NBEA RNF157 CACNA2D4 TUB KIF21B RIMS3 CHD7 ATP1B2 PTPRD FAM168A TIA1 HMX1 CLASP2 NLK ALMS1 GGT7 LACTBL1
HOXD3 SSX2IP FAT3 HNRNPA1 AMER2 UNC13B ADCY1 GNAT2 PCDH19 MPPED2 CRMP1 GTF2I ZNF532 PLCD4 SGIP1 CRACD MAGEA7P CELSR3 RRH BAZ2B RBFOX2 NAB2 MARCKSL1 DPYSL5 CLCN4
TUBBP8 DSCAML1 CHRNA4 UNC13C NREP NEUROD1 ADGRL2 DTX3 SCAMP5 NKAIN1 ANK2 GDF11 CA15P2 MSI2 TMEM244 CHRNB2 FMN1 RASA4 OR2S1P ZNF536 NSG2 OR2S2 SSBP3 GABRR1 RAB6B
PRDM13 CADM1 EYS UBN2 OR11H4 ADD1 DISP3 SLC35E2B CHRNB3 CCDC85C ROBO2 VASH1 ONECUT2 SPTAN1 CRABP1 SCRN1 SYT4 SLC4A8 MXRA7 KDR KIAA1614 WSCD1 CSPG5 TRIB2 MAB21L2
DPYSL3 CIRBP SYP ARHGAP33 TUBB KRT8P27 CKB THSD7B NDFIP1P1 SUGP2 PLEKHB1 TMEM237 ADGRV1 TRAK1 OR10AH1P CNTFR ELOVL4 KDM5B TTC3 CTNNA2 KDM3A CCDC60 CLASP1 GDI1 MATCAP1
